Organism: Homo sapiens
Source: MSigDB 2026.2.Hs, GO biological process

Members (184):
CCL2 CXCR3 MIR494 TGFBR1 MIR410 THAP1 APOH MMRN2 MIR23A LOXL2 MIR503 VASH2 PDPK1 ATP5IF1 MIR499A MIR361 TNMD PROK1 ANG CNMD MYDGF WNT5A HMGB1 CCL24 HTR2B
JCAD SIRT6 GATA2 MIR10B HMGB2 FLT4 SULF1 PRKX DLL4 PRKD2 NGFR SEMA5A FLT1 STAT5A RICTOR MIR193A PDGFB EMC10 MIR483 BMPR2 LRG1 MIR126 EGFL7 MIR329-1 ITGA4
APLNR KDR BMPER VEGFB PRL EGF MIR149 MIR30E MIR29A SLC39A9 CCL26 VASH1 ATOH8 PIK3CD MIR34A NRP1 IL12B TNF PPARG GHSR CD34 HIF1A MIR222 PDCD6 MIR205
PLCG1 F3 PPP1R16B PLXNB3 AGTR1 RPTOR PROK2 PDCD10 RGCC AGGF1 ECM1 COL4A3 MIR101-1 MIR132 TEK MIRLET7B MIR30B NRARP MIR21 KRIT1 ERN1 MIR29C FGFR1 LEP STAT1
MIR2355 MMP14 CALCA CCR3 MEF2C AKT3 IL10 NF1 VEGFA MIR16-1 MIR27A SP1 NRAS BMP4 NRP2 PRKD1 MDK GDF2 THBS1 PTPRM PDCL3 MIR26A1 MIR15A MIR487B AIMP1
MIR135B FGFBP1 APLN EGR3 CDH13 MIR152 CAV2 THBS4 MIR10A DLG1 PROX1 AKT1 ARNT CXCL12 IL12A MIR130A PRKCA ZNF580 ADAM17 APELA MIR129-1 GHRL NUS1 MIR15B ITGB1BP1
MIR146A MIR27B SYNJ2BP CYBA FGF2 MIR24-1 TNFSF12 HMOX1 CAV1 SIRT1 ALOX5 SPARC MIR98 MIR20B NR4A1 MIR492 MIR22 ACVRL1 TIE1 BMP6 APOE ENG MIR133B SCG2 NOX5
MIR495 MIR497 CCL11 MIR424 MIR342 XBP1 NR2F2 ITGB3 ATP5F1A

Set: GOBP_ENDOTHELIAL_CELL_PROLIFERATION
endothelial cell proliferation
Exact source: GO:0001935
